# PMC4907486-ppat.1005660.s014.xlsx-WA314ΔYopM Vs Mock 6H up-Associated Gene Name

Organism: Homo sapiens
Source: Enrichr library Rummagene signatures
Set type: gene sets mined from supplementary tables of open-access papers
Resource: https://rummagene.com/

Labelled up (1177):
AAMDC, ABCA5, ABCA7, ABCA9, ABCC1, ABCC2, ABHD12, ABHD4, ABHD8, ABI3, ABLIM2, ABTB1, ACBD4, ACBD5, ACE, ACKR3, ACP6, ACSF2, ACSM5, ACVR2B, ADA, ADAMTS7, ADAR, ADCY9, ADD1,
ADD3, ADGRF3, ADGRG2, AGFG2, AGPAT1, AGPAT2, AGPAT3, AGRN, AHCYL2, AHRR, AIDA, AIM2, AK3, AKR1B1, AKR1C1, AKR1C2, AKR1C3, AKR1C4, ALAD, ALDH2, ALOX15B, AMER1, ANG, ANKRA2, ANO8,
ANO9, ANTXR2, ANXA2R, AP1G2, AP4M1, APOBEC3B, APOBEC3D, APOBEC3F, APOBEC3G, APOBEC3H, APOL1, APOL2, APOL3, APOL4, APOL6, APOO, ARHGAP11A, ARHGAP17, ARHGAP22, ARHGAP27, ARHGEF11, ARHGEF17, ARID1B, ARID3A, ARID5B,
ARL6IP5, ARL6IP6, ARMC9, ARMCX1, ARMCX2, ARRDC1, ARRDC2, ASCL2, ASPHD2, ASS1, ASTL, ATG16L2, ATG2A, ATG9A, ATP10A, ATP8B3, ATXN1, AURKC, AZIN2, B3GALT4, B4GAT1, BAIAP2L1, BAIAP3, BAK1, BASP1,
BATF2, BATF3, BBC3, BBS12, BBX, BCAN, BCL2L11, BCL9L, BDH1, BEAN1, BICRA, BLOC1S3, BLTP1, BLVRA, BMF, BMP1, BMPR2, BOLA1, BPGM, BRD3, BRD8, BRSK2, BSPRY, BTC, C1R,
C1S, CAB39L, CACHD1, CACNA1A, CACNA2D2, CACNB3, CACNG8, CALCOCO1, CAMK1D, CAMK2G, CAPN1, CARMIL2, CARMIL3, CASP2, CASP7, CASTOR1, CASTOR2, CASTOR3P, CASZ1, CATSPERG, CAVIN1, CBFA2T2, CBLN3, CBR1, CBR3,
CBX2, CBX4, CCDC120, CCDC126, CCDC17, CCDC24, CCDC28A, CCDC69, CCDC77, CCL5, CCNB1, CCNDBP1, CCNG2, CCNYL1, CCNYL2, CCNYL3, CCR7, CCSER2, CD247, CD38, CD7, CD70, CD79B, CD80, CDC14B,
CDC14C, CDC42EP2, CDC42EP4, CDC42SE2, CDH5, CDIPT, CDKL5, CDKN1A, CDKN1B, CDKN1C, CDKN2D, CELSR2, CEP112, CEP68, CERCAM, CFAP69, CFB, CFLAR, CHAC1, CHD6, CHKB, CHRNB1, CHST12, CILK1, CKB,
CLASP1, CLDN7, CLIC3, CLMN, CLVS1, CMPK2, CMTR1, CMYA5, CNN3, CNNM2, CNNM3, CNNM4, CNOT8, CNP, CNPPD1, CNTN2, CNTNAP1, COCH, COL7A1, COL9A2, COLQ, COQ10A, COQ8A, CORO6, CPLANE1,
CPNE2, CPT1A, CR1, CR1L, CRACR2B, CREB3L1, CREB3L4, CREBRF, CREG1, CRIM1, CRISPLD2, CRLF2, CROCC, CSRNP2, CSTA, CTDSP2, CTIF, CTPS2, CTSF, CUL1, CXCL11, CXCL9, CXCR3, CXCR5, CYB561,
CYB561A3, CYB5A, CYB5R3, CYBRD1, CYLD, CYP1A1, CYP1B1, CYP2J2, CYREN, CYRIA, CYTH1, DAG1, DAPK1, DAPP1, DBP, DCLK3, DCTN2, DDB2, DDHD1, DDR1, DDX60, DEDD2, DENND5A, DGKE, DHRS13,
DHRSX, DHTKD1, DHX58, DISC1, DMTN, DNAAF1, DNAJB6, DNM1, DNMT3B, DNPEP, DOC2A, DOCK4, DOCK9, DOK4, DPYSL2, DPYSL3, DSG2, DSP, DUOX1, DUSP15, DYNLT1, DYRK1B, ECHDC3, EEIG1, EFNA1,
EFNB1, EHBP1, EHD2, EHMT2, EIF2AK2, EIF4EBP2, ELF4, ELFN2, EML2, ENTPD5, ENTREP3, EPB41, EPB41L5, EPHB2, EPHX1, EPS8L2, EPSTI1, ERGIC1, ERMAP, ESRRB, EXOC2, EXOC3L1, EXOC3L4, EXTL3, EYA4,
FADS2, FADS3, FAM117A, FAM171A1, FAM177A1, FAM217B, FAM219A, FAM229A, FAM76B, FAS, FBN1, FBXL16, FBXL20, FBXL8, FBXO25, FBXO32, FBXO44, FBXO6, FBXO7, FCHSD1, FES, FGD2, FGD3, FHIP2A, FKBP1B,
FKBP9, FKBPL, FLOT2, FLT4, FLYWCH1, FN3K, FNDC4, FOXF1, FOXO3, FPGS, FRAT1, FRMD6, FRS3, FRY, FUCA1, FUZ, FZD2, FZD4, FZD7, FZD8, GABBR1, GADD45A, GADD45B, GADD45G, GALNT18,
GALNT2, GALT, GARRE1, GBP1, GBP2, GBP3, GBP4, GBP5, GBP7, GCGR, GCH1, GCKR, GIMAP4, GMPR, GOLPH3L, GPR146, GPR153, GPR157, GPR161, GPR17, GPR31, GPR35, GPR68, GPRC5B, GPRC5C,
GPT2, GRB10, GRIN1, GRIN2D, GRIN3A, GRINA, GRK3, GRK5, GSDMD, GSTK1, GSTM4, GTF2B, GTPBP1, H3C13, H3C14, H3C15, H3C2, H6PD, HAPLN3, HASPIN, HBP1, HCK, HCN3, HDAC11, HDAC6,
HEATR9, HEBP2, HELB, HELZ2, HERC6, HERPUD2, HESX1, HEXD, HEXIM1, HEXIM2, HHAT, HIRA, HK2, HLA-DMA, HLA-DOB, HMGCL, HOPX, HORMAD1, HROB, HSBP1L1, HSD11B2, HSF4, HSH2D, HSPA1A, HTATIP2,
HYI, HYLS1, IDNK, IDO1, IDO2, IER5, IFI27, IFI27L1, IFI27L2, IFI35, IFI44, IFI44L, IFIH1, IFIT1, IFIT1B, IFIT2, IFIT3, IFITM1, IFITM2, IFITM3, IFT140, IGF2BP1, IGF2BP2, IGSF3, IGSF8,
IL10RA, IL11RA, IL15, IL15RA, IL17RD, IL27, IL27RA, IL7, ILDR1, IMPDH1, INCENP, INPP5D, INPP5K, INSR, INSYN1, IP6K1, IQSEC2, IRF1, IRF2, IRF3, IRF5, IRF6, IRF7, IRF9, ISCU,
ISG15, ISG20, ITGA1, ITIH1, ITPKA, ITPR3, JADE2, JAG2, JAK2, JMJD7-PLA2G4B, JUP, KANK2, KANSL3, KATNAL1, KCNA2, KCNH3, KCNIP3, KCNN1, KCNQ3, KCNS3, KCTD11, KCTD2, KDM2B, KDM4B, KDM5B,
KDSR, KHK, KHNYN, KIAA0040, KIAA0319L, KIAA0513, KIAA1549, KIAA1671, KIAA1958, KIF3C, KIZ, KLC2, KLC4, KLF12, KLF13, KLF2, KLF5, KLF8, KLHDC2, KLHDC7B, KLHL17, KLHL24, KMT2A, KMT5C, KRABD3,
L1CAM, L3MBTL3, LAG3, LAMA5, LAMB1, LAP3, LCMT1, LDAF1, LDB1, LGALS3, LGI3, LHFPL6, LIMS2, LIPE, LLGL1, LMBR1L, LMNTD2, LMTK3, LOXL2, LPIN3, LRFN3, LRG1, LRP10, LRP4, LRRC75B,
LRRK1, LTBP4, LTK, LYG1, LYPD3, LZTS3, MAP1A, MAP2K6, MAP3K1, MAP3K8, MAP4K2, MAPK11, MAPK3, MAPK8IP2, MARCHF5, MARCHF8, MARCHF9, MARK4, MAST3, MASTL, MAT2B, MATCAP2, MAVS, MBD2, MCAM,
MDGA1, MED25, MEFV, MEGF9, MEN1, MESP1, MGAT4B, MIA3, MICOS10-NBL1, MID1IP1, MIDEAS, MIIP, MKNK2, MKRN1, MKRN4P, MLLT3, MMP17, MMP25, MN1, MOV10, MPP7, MPPE1, MPST, MRNIP, MRPL40,
MRTFA, MS4A14, MSL3, MST1, MST1L, MT1X, MT2A, MTA3, MTMR4, MUC1, MVB12B, MX1, MX2, MXI1, MXRA7, MYH7B, MYLK, MYO15A, MYO1G, MYO7B, MYORG, MYRF, NAALADL1, NADK, NAPRT,
NARF, NATD1, NBL1, NCCRP1, NCF1, NCF1B, NCF1C, NCF2, NCKAP1, NCKAP1L, NCOA1, NCOA2, NECAP2, NECTIN2, NECTIN3, NEDD4L, NEIL1, NEO1, NEURL3, NFATC2IP, NFE2L3, NFIX, NGFR, NHERF2, NHLRC4,
NHS, NHSL3, NIPA1, NIPAL3, NKD1, NLGN2, NLRC5, NME8, NMI, NMNAT3, NOD1, NOL4L, NOTCH1, NOTCH3, NPEPL1, NQO1, NRSN2, NSG2, NSUN7, NT5C3A, NTAN1, NTHL1, NTN1, NUAK2, NUB1,
NUPR1, NYAP1, OAF, OAS1, OAS2, OAS3, OASL, OBSL1, OCEL1, ODF2L, OLIG1, OPLAH, OPTN, OR52N4, ORAI2, ORMDL3, OSBPL2, OSBPL5, OSCP1, OTUD5, OXTR, P2RX5, P2RX7, P4HA2, PABIR3,
PANK2, PANX2, PAOX, PAQR4, PAQR7, PARP10, PARP11, PARP12, PARP14, PARP16, PARP9, PATL2, PATZ1, PAX5, PBXIP1, PCBP3, PCBP4, PCNT, PCOLCE, PDCD4, PDE4DIP, PDE9A, PDGFC, PDGFRB, PDGFRL,
PDK2, PDK3, PDLIM1, PDZD2, PDZD4, PDZD7, PEDS1, PEDS1-UBE2V1, PERM1, PGBD1, PGBD2, PGM5, PHF21A, PHLPP2, PHYH, PIAS3, PIGQ, PIGV, PIK3C2B, PIK3IP1, PIM2, PIPOX, PIWIL4, PKIG, PKN3,
PLA2G4B, PLAC8, PLCD1, PLEKHA4, PLEKHB1, PLEKHG6, PLEKHH1, PLEKHH3, PLEKHM3, PLEKHN1, PLEKHS1, PLGRKT, PLIN5, PLPP7, PLSCR4, PLXNB1, PML, PNMA1, PNRC1, PODNL1, POLB, POLR2A, POU2F1, PPARA, PPL,
PPM1F, PPM1K, PPOX, PPP1R13L, PPP1R3D, PPP2R3B, PPP2R5D, PRDM8, PREX2, PRICKLE4, PRKAG2, PRKD2, PROCA1, PRPF3, PRPSAP1, PRR12, PRRG4, PRRT2, PRRX1, PRSS27, PRX, PSD, PSD2, PSMB9, PSME1,
PTCH2, PTGES, PTGR1, PTK6, PTP4A3, PTPN21, PTPRF, PTPRS, PTPRU, PXYLP1, QRICH1, RAB11FIP3, RAB29, RAB38, RAB3D, RAB43, RAB5B, RAB9A, RABAC1, RABGAP1L, RAD9A, RAF1, RALGAPA2, RALGPS2, RAP1GAP2,
RAPSN, RARG, RARRES1, RASAL1, RASGRP2, RASIP1, RASSF4, RASSF7, RBBP6, RBCK1, RBM43, RCSD1, RDH14, REEP4, RELA, REM2, REPIN1, RERE, RETREG3, RGS11, RHBDF2, RHEBL1, RIGI, RIMBP3, RIMBP3B,
RIMBP3C, RIN1, RIPK1, RIPOR2, RMI2, RND1, RNF115, RNF144A, RNF207, RNF208, RNF213, RNF217, RNF24, RNF31, RNF44, RPGRIP1, RPS6KA5, RPS6KC1, RSAD2, RTKN, RTN4RL1, RTP4, RUBCN, RUNX2, RUNX3,
RUSC1, S100A3, SAMD9L, SAP30L, SASH1, SAT1, SATB1, SCRN1, SCUBE2, SDCBP2, SEC22B, SECTM1, SEMA3F, SEMA3G, SEMA4D, SEMA6B, SEMA6C, SEPTIN4, SERPING1, SETBP1, SFI1, SGCB, SH2D4A, SH3BGRL2, SH3D19,
SH3PXD2A, SHE, SHF, SHFL, SHROOM1, SIGIRR, SIGLEC1, SIGLEC24P, SIGLECL1, SIN3A, SIPA1L3, SLAMF7, SLC12A4, SLC1A2, SLC22A5, SLC25A28, SLC26A4, SLC26A6, SLC31A2, SLC35D2, SLC35E2A, SLC35E2B, SLC35E3, SLC37A1, SLC41A1,
SLC44A1, SLC4A11, SLC6A6, SLC7A2, SLCO3A1, SLFN12, SLFN12L, SLFN5, SMAP2, SMARCA1, SMARCD2, SMCHD1, SMPD3, SMTNL1, SMTNL2, SNPH, SNX15, SNX20, SNX21, SNX27, SNX33, SNX7, SOD2, SOS1, SOX12,
SP100, SP110, SP140, SP140L, SPAG1, SPATA18, SPATA7, SPATS2L, SPINT1, SPIRE2, SPSB3, SPTLC2, SQOR, SQSTM1, SRSF4, SSH1, SSH2, SSH3, STAP2, STARD10, STAT1, STAT2, STAT3, STAT5A, STAT5B,
STIMATE, STMN3, STPG1, STX11, STX5, SUDS3, SYCP2, SYNGR2, TAF8, TAFA4, TANC1, TAP1, TAPBP, TBC1D9, TBL1X, TBL1Y, TBX1, TBX19, TBX6, TCEANC2, TCF7L1, TCHH, TCP11L2, TDRD7, TEAD2,
TEKT2, TIPARP, TIPE1, TIRAP, TJP1, TJP2, TKT, TLCD1, TLE1, TLR8, TM7SF2, TMEM102, TMEM123, TMEM138, TMEM139, TMEM140, TMEM143, TMEM14A, TMEM150B, TMEM169, TMEM184B, TMEM219, TMEM229B, TMEM255B, TMEM268,
TMEM54, TMEM62, TMOD2, TMTC2, TNFAIP1, TNFAIP2, TNFRSF14, TNFSF10, TNFSF13B, TNIK, TNK2, TNRC6C, TOR1B, TPRA1, TRADD, TRAF3IP2, TRAFD1, TRANK1, TRIM14, TRIM16, TRIM16L, TRIM21, TRIM25, TRIM3, TRIM36,
TRIM62, TRIM68, TRIM8, TRPM4, TSC22D2, TSPAN18, TST, TTC21A, TTC28, TTC38, TTC39A, TTC39C, TTC7A, TTC7B, TTC9C, TTLL1, TUBG2, TULP3, TXN, TYRO3, U2AF1L4, UBALD2, UBE2L6, UBE2R2, UBOX5,
UBR2, UBR4, UBXN2A, ULK1, UNC5C, UNC5CL, UNKL, USP18, USP25, USP28, USP35, USP38, USP41P, UTS2R, UVRAG, VAMP1, VAT1, VAV2, VMA22, VSIG10, VSIG10L, VSNL1, VWCE, WASF2, WASHC2A,
WASHC2C, WBP1, WBP1L, WDR19, WDR31, WDTC1, WHRN, WNT5B, XAF1, XKR8, XRN1, XYLT2, YPEL1, YPEL2, YPEL3, YY1, ZBP1, ZBTB18, ZBTB42, ZBTB8A, ZC3H12A, ZC3H12D, ZC4H2, ZCCHC2, ZDHHC7,
ZDHHC9, ZER1, ZFAND4, ZFP64, ZFYVE19, ZKSCAN3, ZKSCAN4, ZKSCAN8, ZMYM3, ZNF124, ZNF136, ZNF213, ZNF217, ZNF341, ZNF354C, ZNF358, ZNF436, ZNF446, ZNF516, ZNF618, ZNF670, ZNF688, ZNF746, ZNF775, ZNF784,
ZNFX1, ZZEF1

Study: PMC4907486
